Organism: Homo sapiens
Source: Orphanet rare diseases and associated genes

Associated genes (2):
- NPHP3 (nephrocystin 3): disease-causing germline mutation(s) (loss of function), PMID:20007846 PMID:18371931
- NEK8 (NIMA related kinase 8): disease-causing germline mutation(s) (loss of function), PMID:23418306

Disease: Renal-hepatic-pancreatic dysplasia
Renal-hepatic-pancreatic dysplasia is a rare, genetic, developmental defect during embryogenesis syndrome characterized by the triad of pancreatic fibrosis (and cysts, with a reduction of parenchymal tissue), renal dysplasia (with peripheral cortical cysts, primitive collecting ducts, glomerular cysts and metaplastic cartilage) and hepatic dysgenesis (enlarged portal areas containing numerous elongated binary profiles with a tendancy to perilobular fibrosis). Situs abnormalities, skeletal anomalies and anencephaly have also been associated. Patients that survive the neonatal period present renal insufficiency, chronic jaundice and insulin-dependent diabetes.
Identifier: ORPHA:294415
Parent terms: is a Syndromic visceral malformation of the liver, biliary tract, pancreas or spleen; is a Genetic cystic renal disease; is a Genetic parenchymatous liver disease; is a Renal ciliopathy; is a Retinal ciliopathy due to mutation in nephronophthisis gene; is a Rare parenchymal liver disease; is a Rare disorder potentially indicated for kidney transplant
